Lidocaine hydrochloride
Homo sapiens, DSigDB

Evidence: approved drug, PubChem bioassay activity

Targets (1):
- VCP (valosin containing protein)
